# regulation of actin filament polymerization (GO:0030833)

Organism: Drosophila melanogaster
Source: FlyEnrichr library GO Biological Process GeneRIF
Set type: genes linked to the term through PubMed papers that mention both

Genes (18):
Arp3 Rok Fhos Cdc42 step Arp2 ena dia Rac1 Rho1 sals Bin1 ex DAAM Zyx N Moe tau
